Organism: Danio rerio
Source: FishEnrichr library GO Biological Process 2018
Set type: genes annotated to a Gene Ontology biological process

Genes (10):
nhp2, nsun3, ftsj3, dkc1, nop10, fbl, nsun4, tfb2m, dimt1l, tfb1m

Gene set: rRNA modification (GO:0000154)
